GO term: Golgi to endosome transport
Species: Canis lupus familiaris
Database: Gene Ontology annotations
Description: The directed movement of substances from the Golgi to early sorting endosomes. Clathrin vesicles transport substances from the trans-Golgi to endosomes.
Identifier: GO:0006895
Synonyms: Golgi to endosome vesicle-mediated transport; TGN to endosome transport; trans-Golgi to endosome transport
Parent terms: is a post-Golgi vesicle-mediated transport; is a cytosolic transport
Aspect: biological process
Evidence codes: IBA biological aspect of ancestor; IEA electronic annotation

Genes annotated directly (1):
- SORT1 (sortilin 1): involved in, IBA; IEA

Genes annotated directly: involved in, IEA (8):
SYS1, DOP1A, AP1AR, AP4M1, GBF1, KLHL20, RAB14, DOP1B
